# helper T cell enhancement of adaptive immune response

Organism: Sus scrofa
Source: Gene Ontology annotations
Aspect: biological process
Evidence codes: IBA biological aspect of ancestor

Positive regulation of an adaptive immune response mediated via cytokine production by helper T cell.

Genes annotated directly (1):
- CD4 (CD4 molecule): involved in, IBA

Identifier: GO:0035397
Synonyms: provision of T cell help
Parent terms: is a positive regulation of adaptive immune response based on somatic recombination of immune receptors built from immunoglobulin superfamily domains
